Organism: Homo sapiens
Source: Enrichr library Azimuth 2023
Set type: marker genes of a cell type
Resource: https://azimuth.hubmapconsortium.org/

Genes (9):
BATF3, C1orf54, CLEC9A, CPVL, IDO1, RAB32, RAB7B, SHTN1, XCR1

Set: Tonsil-L2-DC1 Precursor
